# RAE1

Organism: Homo sapiens
Source: miEAA, miRTarBase mature

microRNAs (5):
- hsa-miR-15b-5p
- hsa-miR-185-5p
- hsa-miR-26b-5p
- hsa-miR-34a-5p
- hsa-miR-361-5p
